erythrocyte differentiation
Gallus gallus, Gene Ontology annotations

The process in which a myeloid precursor cell acquires specializes features of an erythrocyte.

Identifier: GO:0030218
Synonyms: erythrocyte cell differentiation; erythropoiesis; RBC differentiation; red blood cell differentiation
Parent terms: is a myeloid cell differentiation; part of erythrocyte homeostasis
Child terms with annotated genes: enucleate erythrocyte differentiation (1); nucleate erythrocyte differentiation (2); erythrocyte development (19); definitive erythrocyte differentiation (1); primitive erythrocyte differentiation (1)
Aspect: biological process
Evidence codes: IBA biological aspect of ancestor; IEA electronic annotation; ISS sequence or structural similarity

Genes annotated directly (7):
- JAK2 (Janus kinase 2): involved in, IBA; IEA; ISS
- UBA5 (ubiquitin like modifier activating enzyme 5): involved in, IEA; ISS
- TATDN3 (TatD DNase domain containing 3): involved in, IBA; IEA
- UFL1 (UFM1 specific ligase 1): involved in, IEA; ISS
- HSPA9 (heat shock protein family A (Hsp70) member 9): involved in, IEA; ISS
- CDIN1 (CDAN1 interacting nuclease 1): involved in, IBA
- ZFPM1 (zinc finger protein, FOG family member 1): involved in, IBA

Genes annotated directly: involved in, IEA (11):
BAP1, DYRK3, FAM210B, IKZF1, KCNQ1, KIT, KMT2E, MFHAS1, MYB, RACGAP1, SLC25A38

Further genes annotated to more specific terms (20):
ABCB10, ACE, BCL6, CDK5RAP3, DMTN, HBA1, HBAD, HBB, HBBR, HBE, HBE1, HBZ, HEATR3, LYAR, MED1, NCKAP1L, NEMP1, SERPINB10B, SH2B3, SLC25A40
